Organism: Homo sapiens
Source: miEAA, miRPathDB GO Biological process mature

microRNAs (16):
hsa-miR-126-3p, hsa-miR-138-5p, hsa-miR-148b-3p, hsa-miR-155-3p, hsa-miR-199a-5p, hsa-miR-203a-3p, hsa-miR-206, hsa-miR-214-3p, hsa-miR-22-3p, hsa-miR-29b-3p, hsa-miR-339-3p, hsa-miR-34a-5p, hsa-miR-422a, hsa-miR-4638-3p, hsa-miR-6872-5p, hsa-miR-9-3p

microRNA set: negative regulation of lipid metabolic process
